Organism: Canis lupus familiaris
Source: Gene Ontology annotations
Aspect: biological process
Evidence codes: IEA electronic annotation; ISS sequence or structural similarity

Genes annotated directly (1):
- TLR9 (toll like receptor 9): involved in, IEA; ISS

Genes annotated directly: involved in, IEA (24):
DHX35, DHX9, HMGB2, HSP90AA1, IRF1, IRF3, ISG15, MAVS, OAS1, OAS2, OAS3, POLR3A, POLR3B, POLR3C, POLR3D, POLR3F, PTPN22, RIOK3, TBK1, TLR3, TLR4, TLR8, TOMM70, TRIM65

GO term: positive regulation of interferon-beta production
Any process that activates or increases the frequency, rate, or extent of interferon-beta production.
Identifier: GO:0032728
Synonyms: positive regulation of IFN-beta production; up regulation of interferon-beta production; up-regulation of interferon-beta production; upregulation of interferon-beta production
Parent terms: is a positive regulation of type I interferon production; is a regulation of interferon-beta production
Regulates: positively regulates interferon-beta production
